Organism: Homo sapiens
Source: Probes & Drugs

Targets (6):
- ITGA2B (integrin subunit alpha 2b): biochemical pActivity 6.14
- ITGA5 (integrin subunit alpha 5): biochemical pActivity 5.66
- ITGB5 (integrin subunit beta 5): biochemical pActivity 5.18
- ITGB3 (integrin subunit beta 3): biochemical pActivity 6.14
- ITGB1 (integrin subunit beta 1): biochemical pActivity 5.66
- ITGAV (integrin subunit alpha V): biochemical pActivity 5.18

Compound: G(D-Pen)-G-H-R-G-D-L-R-C-A
